Organism: Homo sapiens
Source: miEAA, NPInter precursor

microRNAs (2):
hsa-mir-148a, hsa-mir-320a

microRNA set: HSPA4
